Organism: Homo sapiens
Source: miEAA, miRWalk GO mature

microRNAs (79):
- hsa-miR-199a-5p
- hsa-miR-26a-5p
- hsa-miR-760
- hsa-miR-34b-3p
- hsa-let-7f-5p
- hsa-miR-138-5p
- hsa-miR-370-3p
- hsa-let-7c
- hsa-miR-17-5p
- hsa-miR-196a-5p
- hsa-miR-548b-3p
- hsa-miR-34a-5p
- hsa-miR-652-3p
- hsa-miR-92b-3p
- hsa-let-7a-5p
- hsa-miR-1229-3p
- hsa-miR-125b-5p
- hsa-miR-522-3p
- hsa-miR-204-5p
- hsa-miR-769-3p
- hsa-miR-122-5p
- hsa-miR-615-3p
- hsa-miR-484
- hsa-miR-30b-5p
- hsa-miR-331-3p
- hsa-miR-331-5p
- hsa-miR-30c-5p
- hsa-let-7e-5p
- hsa-miR-34c-5p
- hsa-let-7g-5p
- hsa-let-7b
- hsa-miR-191-5p
- hsa-miR-296-3p
- hsa-miR-141-3p
- hsa-miR-145-5p
- hsa-miR-181b-5p
- hsa-miR-181a-5p
- hsa-let-7b-5p
- hsa-miR-455-3p
- hsa-let-7c-5p
- hsa-let-7e
- hsa-miR-21-5p
- hsa-miR-222-3p
- hsa-miR-33a-5p
- hsa-let-7g
- hsa-miR-128-3p
- hsa-miR-193b-3p
- hsa-miR-30d-5p
- hsa-miR-429
- hsa-miR-335-5p
- hsa-miR-100-5p
- hsa-miR-328-3p
- hsa-miR-505-3p
- hsa-miR-26b-5p
- hsa-miR-185-5p
- hsa-miR-769-5p
- hsa-miR-320a-3p
- hsa-miR-200a-3p
- hsa-miR-421
- hsa-miR-126-3p
- hsa-miR-98-5p
- hsa-miR-217-5p
- hsa-miR-101-3p
- hsa-miR-23a-3p
- hsa-miR-92a-3p
- hsa-miR-214-3p
- hsa-miR-25-3p
- hsa-miR-124-3p
- hsa-miR-200c-3p
- hsa-miR-200b-3p
- hsa-miR-23b-3p
- hsa-miR-1-3p
- hsa-miR-20a-5p
- hsa-miR-448
- hsa-miR-140-5p
- hsa-let-7d-5p
- hsa-miR-374a-5p
- hsa-miR-93-5p
- hsa-miR-24-3p

microRNA set: GO0006325 chromatin organization
